microRNA set: hsa circ 0015758
Species: Homo sapiens
Database: miEAA, NPInter mature

microRNAs (1):
hsa-miR-149-3p
